defense response to bacterium
Homo sapiens, Harmonizome dataset GO Biological Process Annotations 2023

Reactions triggered in response to the presence of a bacterium that act to protect the cell or organism. (Gene Ontology, GO_0042742)

Link: http://amigo.geneontology.org/amigo/term/GO_0042742
Set type: biological process
Association: gene-biological process associations from curated gene annotations
Measurement: association by literature curation

Genes (205):
TREM2, WFDC3, PLA2G2A, LYZL4, HTN3, UMOD, H2BC12, DEFA5, FAU, H2BC21, RNASE12, IL6R, RPL39, S100A9, EHHADH, WFDC2, IL6, DEFA1, RNASE2, ANKRD17, TLR6, AZU1, DEFB127, LCE3A, DEFB128,
BPI, DEFB114, PLA2G1B, WFDC12, GSDMA, RARRES2, IGHM, SLPI, IGHA2, HLA-E, FPR2, EPPIN, SPN, OAS1, DEFB1, DEFB132, F3, ADAM17, CRP, LYPD8, GBP1, LALBA, PGLYRP3, DEFA6, H2BC8,
STAB2, CTSG, HTN1, LOC100133267, SEMG2, PGLYRP2, DEFB103A, LACRT, WFDC5, TIRAP, SHARPIN, GSDMB, LYG2, NLRP1, GPR15LG, REG3G, CASP1, LCE3B, RNASE8, PI3, TLR3, ANG, IL23A, PRKCD, SELP,
CAMP, SLAMF8, IL12B, DROSHA, DEFB130A, SYK, CHGA, MICA, GBP4, WFDC10A, MPEG1, CEBPB, LPO, EPX, STAB1, RAB1A, S100A12, JCHAIN, SPRR2A, RNASE3, DEFB110, LCE3C, RNASE11, FCN2, H2BC12L,
DMBT1, TLR4, RNASE1, PPP1R11, ADGRB1, IRGM, DEFB126, DEFB118, GALP, TRAV27, DEFB109B, NOD1, RBCK1, PGLYRP1, LYZL6, LTF, SHC1, H2BC11, IL1B, GBP3, TFEB, KRT6A, IGKV3-20, OAS3, LYG1,
NAIP, RNASE6, NOD2, CXCL13, DEFB107A, GNLY, NLRC4, NOS2, WFDC10B, MAVS, COLEC12, MPO, DEFA4, WFDC11, MARCHF2, WFDC13, RNF31, HLA-A, SFTPD, FCER1G, ZNFX1, BPIFA1, GBP2, AQP1, RNF213,
PLA2G6, DEFB4A, MYD88, DEFB135, RPS19, MBL2, GSDMD, IGHA1, RNASE10, TLR9, GBP7, GBP6, RNASE13, S100A8, IL12A, RNASE7, DEFA3, TNFRSF14, DEFB119, PGLYRP4, GSDMC, FGR, S100A14, PYCARD, PRB3,
LYST, HMGB2, SLC30A1, NLRP10, IFNE, IL18, OAS2, CST11, DEFB106A, OPTN, TLR2, SERPINE1, SEMG1, SLC11A1, RPL30, MR1, ANXA3, ELANE, LYZ, DEFB133, ISG15, LCN2, CFP, DEFB104A, WFDC9,
CASP4, ROMO1, AKIRIN2, NLRP6, IL23R
